# Myocarditis

Organism: Homo sapiens
Source: Comparative Toxicogenomics Database

Therapeutic target genes (1):
- CAST (calpastatin): PMID 34365571

Marker or mechanism genes (17):
- TNFSF8 (TNF superfamily member 8): PMID 11745696, 12031769
- TNFSF9 (TNF superfamily member 9): PMID 11745696, 12031769
- CD27 (CD27 molecule): PMID 12031769
- TNFRSF4 (TNF receptor superfamily member 4): PMID 12031769
- N-TUTCA2: PMID 17142041
- TNF (tumor necrosis factor): PMID 18627770, 25396421
- SLC22A4 (solute carrier family 22 member 4): PMID 21641380
- IL6 (interleukin 6): PMID 25396421
- CRP (C-reactive protein): PMID 20361910
- SLC22A3 (solute carrier family 22 member 3): PMID 21641380
- DNM1L (dynamin 1L): PMID 34365571
- CD70 (CD70 molecule): PMID 12031769
- TNFSF4 (TNF superfamily member 4): PMID 12031769
- TNFRSF8 (TNF receptor superfamily member 8): PMID 12031769
- TNFRSF9 (TNF receptor superfamily member 9): PMID 12031769
- SLC22A5 (solute carrier family 22 member 5): PMID 21641380
- MYH6 (myosin heavy chain 6): PMID 31078745

Identifier: MESH:D009205
